GO term: TIM23 mitochondrial import inner membrane translocase complex
Species: Dictyostelium discoideum
Database: Gene Ontology annotations
Description: The protein transport machinery of the mitochondrial inner membrane that typically transports proteins that possess a matrix-targeting N-terminal presequence. The TIM23 complex contains three essential Tim proteins: Tim17 and Tim23 are thought to build a preprotein translocation channel while Tim44 interacts transiently with the matrix heat-shock protein Hsp70 to form an ATP-driven import motor.
Identifier: GO:0005744
Synonyms: mitochondrial inner membrane pre-sequence translocase complex; mitochondrial inner membrane presequence translocase complex; Tim23 complex
Parent terms: is a inner mitochondrial membrane protein complex
Child terms with annotated genes: PAM complex, Tim23 associated import motor (3)
Aspect: cellular component
Evidence codes: IBA biological aspect of ancestor; IEA electronic annotation; ISS sequence or structural similarity

Genes annotated directly (2):
- DDB_G0291892 (hypothetical protein): part of, IEA
- timm16 (mitochondrial import inner membrane translocase subunit 16): part of, IEA; ISS

Genes annotated directly: part of, IBA (4):
DDB_G0286541 DDB_G0270196 timm17 romo1

Further genes annotated to more specific terms (2):
dnajc19 grpE
